Organism: Rattus norvegicus
Source: Rat Genome Database disease ontology annotations
Evidence codes: ISO sequence orthology

Genes annotated directly (1):
- Apoe (apolipoprotein E): ISO from ClinVar PMID:10432380

Disease: Hyperlipemia with Familial Hypercholesterolemic Xanthomatosis
Identifier: DOID:9002822
Parent terms: is a hyperlipoproteinemia type III; is a xanthomatosis
